Organism: Homo sapiens
Source: Enrichr library Rummagene signatures
Set type: gene sets mined from supplementary tables of open-access papers
Resource: https://rummagene.com/

Labelled up (334):
AADACL3, ABHD11, ACOT7, ADGRF1, ADGRF4, ADGRF5, ADGRL4, AGR2, ALDH3B1, ANKRD53, ANO9, ANXA1, AP1S3, APOBEC1, APOC1, APOOL, AREG, ARG2, ATP12A, ATP2C2, ATP6V0D2, B3GNT3, BARHL2, BARX2, BCL2L14,
BCL2L15, BIRC5, BUB1, CALHM1, CAPG, CARHSP1, CCL17, CCL2, CCL20, CCL22, CCL4, CCL4L1, CCL4L2, CCL5, CCL8, CCNF, CD3D, CD3E, CD5, CD55, CD70, CD79A, CDC20, CDC45, CDC6,
CDCA3, CDCA5, CDCA8, CDH17, CDH26, CDK1, CDKN2A, CDKN2B, CDKN3, CDSN, CDT1, CENPA, CENPH, CENPI, CENPU, CEP55, CFAP107, CFTR, CHAC1, CHCT1, CHI3L1, CHST4, CLDN3, CLDN7, CLEC2D,
CLEC5A, CLEC7A, CLIC3, CLSPN, CP, CRYBG2, CSF2, CST6, CTSE, CX3CL1, CXCL10, CYP24A1, DCK, DDIAS, DDX60, DEPDC1, DEPDC1B, DERL3, DHCR24, DKK1, DLGAP1, DLGAP5, DLX5, DMBT1, DMBX1,
DSG3, DTL, DUOX2, DUOXA2, DUSP4, DUSP5, E2F2, E2F8, ECT2, ELAPOR1, ENPP3, EPCAM, EPHA1, EPYC, ERCC6L, ERN2, ESCO2, ESM1, ESPL1, EXO1, F2, F2RL1, FABP3, FAM3D, FANCM,
FCRLA, FGFBP1, FGFR4, FOXA2, FYB1, GABRP, GAL3ST2, GALNT3, GCNT3, GDF15, GJB4, GPBAR1, GPR160, GPRC5A, HAL, HASPIN, HEPH, HJURP, HNF4G, HORMAD1, HSH2D, IDO1, IGFBP2, IGSF23, IGSF5,
IL1A, IL1B, IL22RA2, IL33R, IRX5, ISG15, ISG20, ITGB6, JCHAIN, KCNE3, KCNIP1, KCNK1, KCNK13, KCTD14, KIF11, KIF14, KIF15, KIF18B, KIF20A, KLC3, KNL1, KRT14, KRT80, LAMA3, LAMB3,
LIPG, LRRC63, LRRIQ4, LURAP1L, LYPD2, MACC1, MAL, MAL2, MAP4K1, MAPK4, MASTL, MCM10, MDFI, MELK, MFSD2A, MIS18A, MISP, MKI67, MMP12, MMP13, MMP7, MMP9, MNX1, MOGAT1, MUC1,
MUC13, MUC20, MUC5B, MYB, MYBL2, NCAPG, NCCRP1, NDC80, NEK2, NIPAL1, NIPAL2, NOS1, NOS3, NOXO1, NQO1, NUAK2, NUF2, NUP214, OIP5, ORC1, ORC6, PADI2, PARD6B, PAX8, PDCD1,
PEX11G, PIGR, PKD1L1, PKP1, PLA2G2F, PLA2G5, PLBD1, PLEKHG6, PLEKHS1, POU2AF1, PRAP1, PRC1, PROM1, PRR11, PRR15L, PRR9, PSCA, PTGS2, PTPRT, PTPRZ1, QRFP, RAB19, RACGAP1, RAD51, RASAL1,
RASSF6, REEP6, RELT, RGL3, RNF208, ROGDI, RPTN, RRM2, RSAD2, S100A14, S100A5, S100A8, SACK1A, SAPCD2, SEMA7A, SERPINA1, SERPINB11, SFTPD, SGO1, SHCBP1, SLA, SLC10A2, SLC13A2, SLC16A12, SLC17A8,
SLC2A9, SLC37A1, SLC39A4, SLC4A11, SLC5A8, SLC5A9, SLC67A1, SLC6A14, SMIM1, SMPDL3A, SOAT2, SOWAHB, SOX9, SPC24, SPINK4, SPRR3, SQLE, SRGN, SSTR5, ST8SIA6, STIL, SUSD4, TFAP2B, TFAP2C, TFCP2L1,
TFRC, TK1, TLCD1, TM4SF4, TMC8, TMEM106C, TMEM171, TMEM74B, TMEM92, TMPRSS11D, TMPRSS11E, TMPRSS13, TNF, TNFSF11, TNIP3, TOP2A, TPX2, TREM2, TRIB3, TSPAN8, TSTD1, TTK, TXK, UBE2C, UBE2T,
UGT1A6, UHRF1, UPK3A, VAX2, VGLL1, VTCN1, WNT7A, WWC1, ZBP1

Set: PMC5921755-12885 2018 4409 MOESM3 ESM.xlsx-upregulated-Table S2 Top 500 Up-Regulated Differentially Expressed Genes DEGs In Canine iUC
Study: PMC5921755
